Organism: Homo sapiens
Source: Harmonizome dataset DISEASES Text-mining Gene-Disease Association Evidence Scores
Set type: disease
Association: gene-disease associations from automated text-mining of biomedical literature
Measurement: association by text-mining

Genes (30):
- IL10 (interleukin 10)
- PTPRK (protein tyrosine phosphatase receptor type K)
- CD22 (CD22 molecule)
- IGHV4-34 (immunoglobulin heavy variable 4-34)
- GPR15 (G protein-coupled receptor 15)
- C19orf48P (chromosome 19 open reading frame 48, pseudogene)
- BCL6 (BCL6 transcription repressor)
- IL6 (interleukin 6)
- FOLR2 (folate receptor beta)
- CXCR5 (C-X-C motif chemokine receptor 5)
- DPYSL5 (dihydropyrimidinase like 5)
- FOLR1 (folate receptor alpha)
- PIK3CG (phosphatidylinositol-4,5-bisphosphate 3-kinase catalytic subunit gamma)
- IGHV3-9 (immunoglobulin heavy variable 3-9)
- BCL10 (BCL10 immune signaling adaptor)
- CD7 (CD7 molecule)
- CD4 (CD4 molecule)
- CXCL13 (C-X-C motif chemokine ligand 13)
- IRF4 (interferon regulatory factor 4)
- IGH (immunoglobulin heavy locus)
- CCR1 (C-C motif chemokine receptor 1)
- PAX5 (paired box 5)
- CD5 (CD5 molecule)
- ERAS (ES cell expressed Ras)
- TRAC (T cell receptor alpha constant)
- CD19 (CD19 molecule)
- MRAP (melanocortin 2 receptor accessory protein)
- CD69 (CD69 molecule)
- TLR9 (toll like receptor 9)
- PIM2 (Pim-2 proto-oncogene, serine/threonine kinase)

Gene set: eye lymphoma
A lymphoma by site that is manifested in immune system cells called lymphocytes. (Human Disease Ontology, DOID_6903)
